FN1
Homo sapiens, Harmonizome dataset Pathway Commons Protein-Protein Interactions

fibronectin 1. This gene encodes fibronectin, a glycoprotein present in a soluble dimeric form in plasma, and in a dimeric or multimeric form at the cell surface and in extracellular matrix. Fibronectin is involved in cell adhesion and migration processes including embryogenesis, wound healing, blood coagulation, host defense, and metastasis. The gene has three regions subject to alternative splicing, with the potential to produce 20 different transcript variants. However, the full-length nature of some variants has not been determined. [provided by RefSeq, Jul 2008] (NCBI Entrez Gene Database, 2335)

Link: http://www.ncbi.nlm.nih.gov/gene/2335
Set type: interacting protein
Association: protein-protein associations from low-throughput or high-throughput protein-protein interaction data
Measurement: association by data aggregation

Genes (1573):
A1BG, A1CF, A2M, AARS1, ABCA1, ABCA6, ABCA9, ABCB1, ABCF1, ABRA, ABT1, ACACA, ACACB, ACLY, ACOT13, ACOT9, ACP1, ACP3, ACTB, ACTBL2, ACTC1, ACTG1, ACTN4, ACTR2, ACTR3,
ADAMTS20, ADAMTS4, ADD1, ADD3, ADIPOR1, ADNP, ADRA1B, AFAP1, AFDN, AGA, AGK, AGPAT1, AHNAK, AHNAK2, AHSG, AIFM2, AIMP1, AIMP2, AJAP1, AKAP8, AKR1C1, AKR7A2, ALB, ALDH1B1, ALDOA,
ALPK3, ALYREF, AMBP, AMPD3, ANGPT1, ANGPT4, ANLN, ANP32B, ANXA1, ANXA2, AOAH, AP1M1, AP2A1, AP2A2, AP2B1, AP2M1, AP4B1, AP4E1, APCS, APEX1, API5, APOA1, APOA2, APOA4, APOBEC3C,
APOBEC3D, APOC1, APOC2, APOC3, APOE, APOL1, APOLD1, APOM, APRT, ARF6, ARFGAP1, ARG1, ARHGEF1, ARID3A, ARID3B, ARID4B, ARID5B, ARL2, ARMC2, ARPC3, ARPC4, ARRB1, ASCC3, ASF1A, ASPH,
ASPM, ATAD3A, ATIC, ATM, ATP5F1A, ATP5F1B, ATP5F1C, ATP5MF, ATP5PO, ATP6V1B2, ATP6V1D, ATXN10, ATXN7, AUH, BAG2, BAG6, BAHCC1, BAZ1B, BCLAF1, BICRA, BMP2K, BPTF, BRD10, BROX, BRWD1,
BUB1, BUB3, BUD23, BYSL, BZW2, C19orf53, C1QA, C1QB, C1QBP, C1QC, C1R, C1S, C3, C4A, C4BPA, C4BPB, C6, C9, CABLES1, CACNA1G, CACNA1I, CACNA2D2, CACYBP, CALCOCO2, CALD1,
CALM1, CAMK2D, CAMTA1, CAND1, CAP1, CAPN1, CAPNS1, CAPRIN1, CAPZA1, CAPZB, CASP14, CAV1, CAVIN1, CAVIN3, CBFB, CBX3, CCAR1, CCDC124, CCM2L, CCN2, CCN3, CCT2, CCT3, CCT4, CCT5,
CCT6A, CCT7, CCT8, CD36, CD44, CD5L, CD79A, CDC26, CDC42, CDC42EP1, CDC45, CDC5L, CDCP1, CDH12, CDK1, CDK5RAP2, CDKN2A, CDV3, CDYL, CEACAM1, CEACAM6, CEACAM8, CELF2, CENPV, CEP170,
CEP44, CEP55, CFAP91, CFB, CFD, CFH, CFL1, CHAF1B, CHCHD1, CHCHD3, CHKB, CHMP4C, CIRBP, CKAP2, CKAP4, CKAP5, CLCA2, CLEC11A, CLIC1, CLIC2, CLIC4, CLIC5, CLNS1A, CLPB, CLSTN1,
CLTA, CLTB, CLTC, CLU, CMAS, CNBP, CNMD, CNN2, CNOT1, CNOT11, CNOT4, CNP, CNTN5, COBLL1, COL13A1, COL1A1, COL1A2, COL2A1, COL4A1, COL4A2, COL4A3, COL4A4, COL4A5, COL4A6, COL6A1,
COL6A2, COL6A6, COL7A1, COMP, COMT, COPB1, COPE, COPG1, CORO1B, CORO1C, CP, CPB2, CPNE1, CPSF1, CPSF2, CPSF6, CPSF7, CRB1, CROCC, CROT, CRP, CSDE1, CSE1L, CSF1, CSMD2,
CSNK2A1, CSNK2B, CST3, CTBP1, CTNND1, CTPS1, CTR9, CTSD, CUL2, CWF19L1, CXCL12, CYBA, CYC1, CYP2U1, DAB2, DACT1, DARS1, DAZAP1, DBN1, DBR1, DCD, DCN, DDAH2, DDB1, DDB2,
DDOST, DDX1, DDX17, DDX18, DDX21, DDX24, DDX39B, DDX3X, DDX3Y, DDX42, DDX46, DDX47, DDX5, DDX51, DDX54, DDX55, DDX6, DECR1, DECR2, DENND3, DENND6B, DERL1, DGKG, DHRS2, DHX15,
DHX16, DHX30, DHX38, DHX58, DHX9, DIAPH1, DICER1, DIMT1, DIP2B, DIRAS2, DIS3, DKC1, DLD, DMD, DNA2, DNAH1, DNAH8, DNAJB1, DNAJB11, DNAJB12, DNAJC9, DNM2, DNTT, DPM1, DPY30,
DRG1, DTYMK, DUOX1, DUS3L, DUSP10, DUSP15, DYNC1H1, DYNC1LI1, DYNLRB1, ECPAS, ECSIT, EEF1A1, EEF1B2, EEF1D, EEF1E1, EEF1G, EEF2, EFTUD2, EGFR, EHHADH, EIF2S1, EIF2S2, EIF2S3, EIF3A, EIF3B,
EIF3C, EIF3D, EIF3E, EIF3F, EIF3K, EIF3L, EIF4A1, EIF4A3, EIF4B, EIF4E, EIF4G1, EIF4G2, EIF4H, EIF5, EIF5B, ELAVL1, ELFN1, ELN, ELOB, ELOC, EMG1, EML4, ENO1, EP300, EP400,
EPB41, EPB41L2, EPC1, EPN1, EPRS1, EPS15, EPYC, ERBIN, ERC1, ERI1, ERLIN2, ERP44, ERVK-10, ESD, ESF1, ESYT1, ESYT2, ETF1, ETV3, ETV6, EWSR1, EXOC6, EXOSC1, EXOSC4, EXOSC6,
EZR, F13A1, F2, F7, FAF2, FAM117B, FAM169A, FANCM, FARP1, FARSB, FASLG, FASN, FASTKD1, FASTKD2, FAU, FBL, FBLN1, FBLN2, FDFT1, FEN1, FERMT3, FGA, FGB, FGFR1, FGG,
FHL2, FHOD1, FLNA, FLNB, FLNC, FLOT1, FLOT2, FOSL1, FOSL2, FOXC2, FOXK1, FOXP1, FRMD6, FRMPD4, FSCN1, FST, FSTL3, FUBP1, FUBP3, FUS, FXR1, FYN, FZD10, FZR1, G3BP1,
G3BP2, G6PD, GABBR1, GABRR1, GALE, GALNT6, GANAB, GAPDH, GAR1, GARIN5B, GART, GC, GCC2, GCN1, GDF10, GDI2, GEMIN5, GFAP, GFPT1, GJC2, GLRX3, GLUD1, GMPS, GNAI3, GPKOW,
GPR158, GRAP2, GRB2, GRB7, GRWD1, GSK3B, GSN, GSTK1, GSTO1, GSTP1, GTF2B, GTF2E1, GTF2E2, GTF2I, GTF3C4, GTPBP1, GTPBP10, GTPBP3, GTPBP4, GUF1, GZMB, H1-0, H1-1, H1-10, H1-2,
H1-3, H1-4, H1-5, H2AC1, H2AC4, H2AC7, H2AZ1, H2AZ2, H2BC11, H2BC12, H2BC12L, H2BC14, H3-3A, H3C15, H4C6, HADHA, HADHB, HARS1, HARS2, HBA2, HBB, HBZ, HCFC2, HDAC1, HDLBP,
HEXIM1, HEXIM2, HGF, HIP1R, HIRA, HK1, HKDC1, HLA-B, HMGA1, HMGA2, HMGB1, HMGB2, HMGB3, HNF1A, HNF4A, HNRNPA0, HNRNPA1, HNRNPA2B1, HNRNPA3, HNRNPAB, HNRNPC, HNRNPD, HNRNPDL, HNRNPF, HNRNPH1,
HNRNPH2, HNRNPH3, HNRNPK, HNRNPL, HNRNPLL, HNRNPM, HNRNPR, HNRNPU, HOXA10, HOXB5, HP, HPR, HPX, HRG, HS2ST1, HSD17B10, HSD17B4, HSDL2, HSP90AA1, HSP90AB1, HSPA1B, HSPA5, HSPA8, HSPA9, HSPB1,
HSPD1, HSPE1, HSPG2, IARS1, ICAM4, IDI1, IGDCC4, IGF1, IGF1R, IGF2BP1, IGF2BP2, IGF2BP3, IGF2R, IGFALS, IGFBP3, IGFBP5, IGHA1, IGHG1, IGHG2, IGHM, IGKC, IGLC1, IGLC2, IGLL1, IGLL5,
IK, IL16, IL1B, ILF2, ILF3, ILK, IMMT, IMP3, IMPDH2, INSM1, IPO4, IPO5, IQGAP1, IRS1, IST1, ITGA2, ITGA3, ITGA4, ITGA5, ITGA8, ITGAL, ITGAV, ITGB1, ITGB3, ITGB5,
ITGB6, ITGB7, ITIH1, ITIH2, ITIH4, JARID2, JUN, KALRN, KANK2, KARS1, KCNG3, KCNMA1, KHDRBS1, KHSRP, KIAA0232, KIAA0319, KIAA0753, KIDINS220, KIF12, KIF20B, KIF2C, KIFC1, KIRREL1, KLC1, KLF10,
KLK3, KMT2A, KNG1, KPNA2, KPNB1, KRT1, KRT10, KRT13, KRT14, KRT16, KRT18, KRT19, KRT2, KRT31, KRT5, KRT6A, KRT6B, KRT7, KRT72, KRT8, KRT81, KRT9, LACRT, LAD1, LARP1,
LARS1, LASP1, LAT, LBP, LBX2, LCN12, LCP1, LDB3, LDHA, LDHB, LGALS1, LGALS3BP, LGALS7B, LIG3, LIMS1, LMNA, LMNB1, LONP1, LOX, LPA, LRBA, LRG1, LRP1B, LRPPRC, LRRC47,
LRRC59, LSM1, LSM12, LSM14A, LSM14B, LSM2, LSM3, LSM6, LSM7, LTBP1, LTBP4, LUC7L, LUC7L2, LUC7L3, LUM, LUZP1, LY6G5B, LYPLA1, LYZ, MACF1, MACROH2A1, MAG, MAGEB10, MAGI1, MAP1A,
MAP3K1, MAP3K5, MAP3K7, MAP4, MAP4K4, MAP7D1, MAPRE1, MARCKS, MARCKSL1, MARS1, MAST4, MATN2, MATN4, MATR3, MAX, MBNL1, MCAM, MCF2L2, MCM2, MCM3, MCM4, MCM5, MCM6, MCM7, MCTP2,
MDH2, MDN1, ME2, MED12L, MEP1A, MEP1B, METTL1, MFHAS1, MGME1, MIA, MIA2, MIB1, MICU1, MIDEAS, MIF, MMP9, MOCOS, MOGS, MPG, MPHOSPH10, MPP1, MRGBP, MRM1, MRPL13, MRPL14,
MRPL53, MRPS12, MRPS23, MRPS28, MRPS34, MRPS6, MRTFA, MRTO4, MSH2, MSH3, MSH6, MSN, MTDH, MTREX, MTRF1, MUC3A, MUC5AC, MYBBP1A, MYC, MYH10, MYH9, MYL1, MYL12B, MYL4, MYL6,
MYLK3, MYO18A, MYO1D, MYOC, MZT2B, NAA15, NAA38, NABP2, NACA, NAIP, NAPA, NAPG, NARS1, NARS2, NAT10, NAV3, NCBP1, NCOA3, NCOR1, NCOR2, NDUFA2, NDUFA5, NDUFA9, NDUFAF3, NDUFS2,
NDUFS3, NDUFV2, NECAP2, NELFA, NELFB, NELFCD, NEO1, NFAT5, NFATC2IP, NFIL3, NHP2, NLRC4, NLRP1, NME1, NME2, NMT1, NOA1, NOB1, NOC4L, NOLC1, NOMO2, NONO, NOP56, NOP58, NOP9,
NPC1L1, NPHS1, NPLOC4, NPM1, NPR1, NPTX2, NQO1, NR0B2, NRDC, NSUN2, NT5E, NTPCR, NUCLEOLIN, NUDT21, NUP155, NUP205, NUP210, NUP214, NUP93, NUP98, NXF1, OBSCN, OBSL1, OLA1, OPA1,
OPHN1, OPTN, OR2T6, OR3A2, OR5H6, OR8D2, ORM2, OTUD4, P3H1, P4HB, PA2G4, PABPC1, PABPC4, PABPN1, PADI2, PAFAH1B2, PAICS, PALB2, PALD1, PAPPA, PARD3, PARP1, PARP2, PBXIP1, PCBP1,
PCBP2, PCDH1, PCED1B, PCMT1, PCNA, PDAP1, PDCD10, PDCD5, PDCD6, PDE4B, PDF, PDGFA, PDHA2, PDHB, PDIA6, PDLIM4, PDLIM5, PDLIM7, PDPK1, PDS5B, PDZRN4, PECAM1, PECR, PEG10, PEG3,
PELI2, PELP1, PES1, PF4V1, PFDN2, PFKL, PFKP, PFN1, PGAM5, PGD, PGK1, PHB1, PHB2, PHC3, PHF20, PHF6, PHGDH, PHLDB2, PI4KA, PICALM, PIP4K2A, PITX2, PKD1, PKM, PLA2G4A,
PLA2G4F, PLAG1, PLAT, PLEC, PLEKHH1, PLG, PLK1, PLOD1, PLOD2, PML, PNKP, PNMA1, PNMA2, POLD1, POLG, POLR1C, POLR2B, POLR2C, POLR2E, POLR2H, POLR3A, POLR3B, POLR3C, POLR3D, POLR3E,
POLR3F, POLR3H, POLRMT, PON1, PON3, POP1, POP4, POP5, POU2F1, PPA1, PPA2, PPBP, PPIA, PPID, PPIH, PPIL1, PPIP5K2, PPP1CA, PPP1R10, PPP2CA, PPP2R1A, PPP2R3B, PRDX1, PRDX2, PRDX3,
PRDX6, PRELP, PREX2, PRG4, PRKACA, PRKACB, PRKACG, PRKAR1A, PRKAR1B, PRKCB, PRKCI, PRKDC, PRMT1, PRMT5, PRNP, PROS1, PRP4K, PRPF19, PRPF31, PRPF4, PRPF40A, PRPF6, PRPF8, PRPS2, PRR11,
PRRC2A, PRSS3, PRSS3P2, PSMA2, PSMA3, PSMA5, PSMA6, PSMA7, PSMB1, PSMB2, PSMB3, PSMB5, PSMC1, PSMC6, PSMD11, PSMD13, PSMD2, PSMD5, PSMG1, PSMG2, PSPC1, PTBP1, PTGES3, PTK2, PTPN1,
PTPN5, PTPRCAP, PUF60, PUS1, PUS7, PXN, QARS, QDPR, QKI, QPCTL, QTRT2, RAB10, RAB11A, RAB11B, RAB11FIP5, RAB35, RAB5C, RAB7A, RAC1, RACK1, RAD50, RAE1, RAG1, RALGAPA1, RALY,
RAN, RANBP1, RANBP2, RANBP3, RAP1A, RAP1B, RAP2B, RARA, RARS1, RAVER1, RBBP4, RBFA, RBFOX2, RBL1, RBM10, RBM12, RBM14, RBM15, RBM19, RBM27, RBM3, RBM39, RBM4, RBM42, RBMS2,
RBMX, RBPJ, RCC1, RCC2, RCN1, RECQL, REG3A, REPIN1, RESF1, RFC1, RFC2, RFC3, RFC4, RFC5, RFX7, RIF1, RIMS2, RLF, RNF130, RNH1, RNMT, ROBO3, RPA1, RPA2, RPA3,
RPL10, RPL10A, RPL11, RPL12, RPL13, RPL13A, RPL14, RPL15, RPL17, RPL18, RPL21, RPL22, RPL23, RPL23A, RPL24, RPL26, RPL26L1, RPL27A, RPL28, RPL29, RPL3, RPL30, RPL31, RPL35, RPL36,
RPL36A, RPL38, RPL4, RPL5, RPL6, RPL7, RPL7A, RPL8, RPLP0, RPLP2, RPN1, RPP30, RPP38, RPRD2, RPS10, RPS11, RPS12, RPS13, RPS14, RPS15, RPS15A, RPS16, RPS17, RPS18, RPS19,
RPS2, RPS20, RPS21, RPS23, RPS24, RPS25, RPS26, RPS27, RPS27A, RPS27L, RPS28, RPS29, RPS3, RPS3A, RPS4X, RPS4Y1, RPS4Y2, RPS5, RPS6, RPS6KA5, RPS7, RPS8, RPS9, RPSA, RRM1,
RRP12, RRP1B, RSL1D1, RSU1, RTCA, RTCB, RTKN2, RTRAF, RUNX1, RUNX2, RUVBL1, RUVBL2, RXRB, RYR1, RYR2, SAA2, SAA4, SACK1C, SACS, SAFB2, SAMD9L, SAR1A, SARNP, SART1, SBNO2,
SCAF1, SCAF4, SCGB1A1, SCN5A, SCRIB, SDAD1, SDC2, SDC4, SDF2L1, SDF4, SDHA, SEC11C, SEC22B, SEC23B, SEC24C, SEC61B, SEPTIN2, SEPTIN9, SERBP1, SERPINA1, SERPINA4, SERPINA6, SERPINA7, SERPIND1, SERPINF2,
SERPING1, SERPINH1, SERTAD3, SET, SETDB2, SETX, SF1, SF3A1, SF3A3, SF3B1, SF3B2, SF3B3, SF3B5, SFPQ, SFRP2, SGCA, SGO2, SGPL1, SH3BP4, SH3BP5, SH3GLB1, SH3RF1, SHANK2, SHBG, SHE,
SIPA1, SIPA1L3, SIRT7, SKIL, SLA2, SLC1A5, SLC25A1, SLC25A10, SLC25A13, SLC25A5, SLC3A2, SLC48A1, SLC5A3, SLC6A9, SLC9A8, SLIRP, SMAD4, SMAD9, SMAP2, SMARCA5, SMARCAL1, SMARCC1, SMC4, SMC6, SMCHD1,
SMPDL3A, SMTN, SMU1, SMURF2, SMYD4, SNAP23, SND1, SNRNP200, SNRNP70, SNRPA, SNRPA1, SNRPB, SNRPB2, SNRPC, SNRPD1, SNRPD2, SNRPD3, SNRPE, SNRPF, SNU13, SNX15, SNX19, SORBS3, SOX9, SPARC,
SPAST, SPATA31A7, SPATA31H1, SPATS2L, SPEF2, SPP1, SPTBN1, SPTLC2, SQOR, SRC, SREK1, SRI, SRM, SRP14, SRP9, SRPRA, SRRT, SRSF1, SRSF11, SRSF2, SRSF3, SRSF4, SRSF5, SRSF6, SRSF7,
SRSF9, SSB, SSBP1, SSR1, ST13, ST6GALNAC6, STAT5A, STIP1, STMN1, STOM, STON2, STRAP, STX4, STXBP3, SUB1, SUCLG1, SUCLG2, SUMO2, SUPT5H, SUPV3L1, SYK, SYNCRIP, SYNE1, TAB1, TAB2,
TAC1, TAF15, TAF2, TAGLN2, TARDBP, TARS1, TARS2, TBC1D19, TBL2, TCERG1, TCF12, TCP1, TDG, TEK, TENM2, TEX2, TF, TFAM, TFB2M, TFPI, TFRC, TGFBI, TGM2, TGM4, THBS1,
THRAP3, THUMPD1, TIA1, TIAL1, TIAM1, TJP1, TJP2, TK1, TKT, TLN1, TLN2, TMEM131L, TMEM214, TMPRSS11A, TMPRSS6, TNC, TNFRSF11B, TNFRSF18, TNPO1, TNR, TNS2, TNS3, TOMM34, TOP1, TOP2A,
TOX4, TP53, TPH1, TPM3, TPP1, TPR, TRA2B, TRABD2A, TRAK1, TRAP1, TRAPPC11, TRIB3, TRIM21, TRIM25, TRIM28, TRIM33, TRMT112, TRMT2A, TRMT6, TRMT61A, TRPM1, TRRAP, TSC22D1, TSHR, TSLIG2,
TSLIG3A, TSLIG3B, TSN, TSR1, TTC9C, TTLL12, TTN, TTPAL, TTR, TUBA1B, TUBA1C, TUBA4A, TUBB, TUBB3, TUBB4B, TUBB6, TUFM, TXN, TXNDC2, U2AF1, U2AF2, U2SURP, UBA1, UBA52, UBAP2L,
UBB, UBC, UBE2L3, UBE2M, UBE2N, UBTF, UHRF1, UNC79, UPF1, UQCRFS1, USP10, USP15, USP36, USP39, USP48, USP7, VAMP8, VAPA, VARS1, VARS2, VASP, VCL, VCP, VDAC2, VHL,
VIM, VPS26A, VPS28, VPS35, VTN, WDFY3, WIPF1, XKRX, XPO1, XPO5, XRCC1, XRCC5, XRCC6, XRN2, XYLT1, YAF2, YARS1, YBX1, YBX3, YES1, YTHDF2, YWHAB, YWHAE, YWHAG, YWHAH,
YWHAQ, YWHAZ, ZBTB18, ZBTB40, ZC3H15, ZC3H18, ZC3H4, ZC3H7B, ZC3HAV1, ZFHX3, ZNF106, ZNF232, ZNF292, ZNF354B, ZNF541, ZNF586, ZNF703, ZNF740, ZNF787, ZRANB2, ZW10, ZYX, ZZEF1
